Organism: Mus musculus
Source: MSigDB 2026.2.Mm, GO molecular function

Members (27):
- Ap1g1 (adaptor protein complex AP-1, gamma 1 subunit)
- Ap3b1 (adaptor-related protein complex 3, beta 1 subunit)
- Arfip2 (ARF interacting protein 2)
- Arl13b (ADP-ribosylation factor-like 13B)
- Cdc42 (cell division cycle 42)
- Dnm1l (dynamin 1-like)
- Dynlt1b (dynein light chain Tctex-type 1B)
- Eea1 (early endosome antigen 1)
- Exoc2 (exocyst complex component 2)
- Exoc4 (exocyst complex component 4)
- Gch1 (GTP cyclohydrolase 1)
- Gchfr (GTP cyclohydrolase I feedback regulator)
- Hps6 (HPS6, biogenesis of lysosomal organelles complex 2 subunit 3)
- Mras (muscle and microspikes RAS)
- Pard6a (par-6 family cell polarity regulator alpha)
- Rab32 (RAB32, member RAS oncogene family)
- Rab34 (RAB34, member RAS oncogene family)
- Rab38 (RAB38, member RAS oncogene family)
- Rab3a (RAB3A, member RAS oncogene family)
- Rab3b (RAB3B, member RAS oncogene family)
- Rab3c (RAB3C, member RAS oncogene family)
- Rab3d (RAB3D, member RAS oncogene family)
- Rab5b (RAB5B, member RAS oncogene family)
- Rac1 (Rac family small GTPase 1)
- Rapgef5 (Rap guanine nucleotide exchange factor (GEF) 5)
- Rapgef6 (Rap guanine nucleotide exchange factor (GEF) 6)
- Unc13b (unc-13 homolog B)

Gene set: GOMF_GTP_DEPENDENT_PROTEIN_BINDING
GTP-dependent protein binding
Exact source: GO:0030742
